Organism: Homo sapiens
Source: miEAA, GO Annotations indirect mature

microRNAs (2):
- hsa-miR-1-3p
- hsa-miR-26b-5p

microRNA set: neuropeptide processing (GO:0061837)
